GO term: 6-phosphofructokinase activity
Species: Xenopus laevis
Database: Gene Ontology annotations
Description: Catalysis of the reaction: ATP + D-fructose-6-phosphate = ADP + D-fructose 1,6-bisphosphate.
Identifier: GO:0003872
Synonyms: 6-phosphofructokinase reduction
Parent terms: is a phosphofructokinase activity
Aspect: molecular function
Evidence codes: IEA electronic annotation

Genes annotated directly: enables, IEA (4):
pfkm.L, pfkm.S, pfkp.L, pfkp.S
